Organism: Homo sapiens
Source: Enrichr library BioPlex 2017
Set type: proteins that physically interact with the named protein or belong to its complex
Resource: http://bioplex.hms.harvard.edu/

Genes (16):
COPRS, DCAF5, GNB2, GSPT1, PDRG1, PEX7, PFDN1, PFDN2, PFDN4, PFDN5, PFDN6, PHKB, SGF29, STK26, SUPT6H, UBL7

Set: VBP1
